# Chronic Endometritis

Organism: Homo sapiens
Source: Harmonizome dataset DisGeNET Gene-Disease Associations
Set type: disease
Association: gene-disease associations curated from genetic association studies
Measurement: genetic association by data aggregation from genome-wide association and other genetic association studies

Genes (13):
ESR1, ESR2, IGF1, IGFBP1, IL10, IL17A, LBR, MMP9, RB1, RHOF, RNF34, SDC1, TGFB1

Link: https://www.disgenet.org/browser/0/1/0/C0238104
